# SIK1 (salt inducible kinase 1)

Organism: Homo sapiens
Source: PTMsigDB
Category: kinase substrate sites from in vitro kinase-to-phosphosite screens

Substrates and sites (154):
- ABCC1: S800
- ACTB: S232
- ADD1: S12
- ALPP (alkaline phosphatase, placental): S114
- ALYREF (Aly/REF export factor): S8
- AMPD2: S109
- ANKRD17: S1206
- ANXA2: S26
- ANXA5 (annexin A5): S116; T111
- APEH (acylaminoacyl-peptide hydrolase): S185; S187
- ARHGEF10: S1219
- ARIH1: S517
- ATXN3: S260
- BID: S124
- BLVRA (biliverdin reductase A): S237
- C1QBP: S213
- C9orf78: S15
- CAMSAP2: S1286; S437
- CAPN1: S474
- CARHSP1: S52
- CAT: S515; S517
- CCT2 (chaperonin containing TCP1 subunit 2): S143
- CCT3: S214
- CCT8: S361
- CDC42BPB: S474
- CIAPIN1: S292
- CLASP1: S545
- CLIP1 (CAP-Gly domain containing linker protein 1): S195
- CNBP: S114
- CNOT12: S601
- CNPY2: S74; S178
- CPS1: S835; S537
- DAB2IP: S554
- DDX17: S597; S492
- DIP2B: S203
- DNAAF2: S725
- DOCK7: S1398
- DYNC1H1: S4162
- EIF4B: S406
- EIF5: S10
- EIF5B: S183; S137
- FAM120A: S417
- FASN: S265
- FERMT2: S666
- FIP1L1: T420
- FLNA: S2144; S2150
- FLNB: S1933
- G3BP1: S67
- GAB1 (GRB2 associated binding protein 1): S547
- GALNT2: S536
- GBF1: S349
- GFPT1: S243
- GIGYF2: S236
- GLRX3: S117
- GPS1: S479
- GTF2I: S506
- GTPBP1: S8; S12; S6
- GYG1: S320
- H3-5: T45
- HDGFL2: S396
- HELZ: S1738; S1741
- HNRNPA1: S368
- HNRNPA2B1: S199; S318; S324
- HNRNPC: S107
- HNRNPH1: S23
- HNRNPL: S544
- HNRNPM: S326; S393
- HNRNPU: S252; S59
- HSP90AB1: S718
- HSP90B1: S447
- HSPA4: S76
- HSPA8: S329; S85
- HSPB1: S176
- INF2: T1206
- KARS1 (lysyl-tRNA synthetase 1): S14
- KDM1A: S126
- KDM3B: S766
- KHDRBS1: S29
- KPNA2: S88
- KSR1: S269
- LAP3 (leucine aminopeptidase 3): S163
- LARP1: S746
- LGALS3BP: S444
- LMNA: S295
- LNPEP: S32
- LSR: S308
- M0QZM1: S151
- MAP3K2: S239; S164
- MAP7D1: S329
- MGRN1 (mahogunin ring finger 1): S493
- MTA2: S54
- MTHFD1: S318
- NASP: S598
- NCAPD2 (non-SMC condensin I complex subunit D2): S1333
- NDRG3: T240
- NKRF: S618
- NSFL1C: T73
- NUCLEOLIN: S580
- O15320-8: S555
- OSBP: S386
- P4HA1: T364
- P57059: S626; S634; S186; S534
- PA2G4: S335
- PDCD4 (programmed cell death 4): S46; S49
- PEBP1 (phosphatidylethanolamine binding protein 1): S54
- PIH1D1: S173
- PIKFYVE (phosphoinositide kinase, FYVE-type zinc finger containing): S307
- PKM: S100; T95
- PLEKHA5: S302
- PLPBP: S244
- PPFIA1: S668; T572
- PPFIBP1: S448
- PPP1R13L: S102
- PPP2R5A: S472
- PRDX6 (peroxiredoxin 6): S186
- PRRC2B: S1132
- PSMC3: S376
- PSMD2: S147
- RAB11FIP1: S500
- RACGAP1 (Rac GTPase activating protein 1): S257
- RBM14 (RNA binding motif protein 14): S520
- RBM15: S626
- RBM7: S136
- RBMX: S319
- RELCH: S180
- RPL3: S265
- RPS17 (ribosomal protein S17): S113; S115
- RPS27A: S57
- RPS7: S4; S119; T121
- RRBP1 (ribosome binding protein 1): S659
- RWDD4: S28
- SF1: S80
- SMARCA4: S1349
- SND1: S150
- SNU13: S122
- SRRM2: S2398
- SRSF5: S153
- STRIP1 (striatin interacting protein 1): S335
- SUPT5H: S800
- SYNRG: S312
- TBC1D4: S588
- TKT: S105; S439
- TOMM70: S91
- TOP2A: S390
- TPM3: T241
- TRAFD1: S320
- TTN: S20057; T20044; T20053
- TUBB: S40
- UBAP2L: S353
- USP8: S718
- WASHC2A: S1032; S1033
- YWHAE: S117
- ZC3HAV1: S492
- ZRANB2: S307
